Organism: Homo sapiens
Source: DoRothEA, low-confidence levels D and E
Confidence scale: A (highest, curated) to E (lowest, predicted from motifs or co-expression)

Confidence E, negative mode of regulation (1):
ETS1

Confidence E, positive mode of regulation (598):
ABCA1, ABCA6, ABCB4, ABCD4, ABI1, ADAR, AGTPBP1, AKT3, ALPK1, AMPD3, ANKLE2, ANKRD10, ANKRD13A, ANKRD28, ANKRD36C, ANP32B, ANXA4, APOL1, APOL2, APOL3, APOL6, ARAP2, ARFGEF1, ARHGAP15, ARHGAP25,
ARHGAP42, ARHGEF3, ARHGEF6, ARLN, ARMC10, ARNT, ARRDC2, ASAP1, ASPN, ASXL1, ATF2, ATG12, ATG13, ATP11C, ATP6V1C1, ATP8B4, ATXN1, ATXN7, AVL9, B2M, BACE2, BAZ1A, BBC3, BBS9, BDH2,
BEND7, BFAR, BIRC3, BLTP3B, BROX, BST2, BTG1, BTN2A2, BTN3A3, C1orf54, C1RL, C2CD2, C5orf58, CAMK2D, CAPZA1, CARD16, CARINH, CASP1, CASP10, CASP4, CASP7, CASP8, CBLB, CCDC102B, CCDC28A,
CCDC50, CCNDBP1, CCNG2, CCRL2, CD274, CD28, CD40, CD44, CD47, CD74, CDC14B, CDC16, CDC42SE2, CDK14, CDK17, CDKAL1, CEBPZOS, CEP112, CEP170, CEP68, CEP85L, CERS5, CFAP69, CFH, CFLAR,
CGAS, CHD2, CHIC2, CHMP5, CIITA, CIMAP1B, CIRSR, CLEC1A, CLEC2B, CLEC2D, CLIC2, CLIC4, CMIP, CMTM3, CNN3, CNOT2, CNOT6L, CNRIP1, CNTLN, CNTRL, CPNE8, CRBN, CREBRF, CREG1, CRTAP,
CRTC2, CSGALNACT2, CSNK1G3, CTDSP2, CTTNBP2NL, CUL4B, CXCR4, CXorf38, CYLD, CYSTM1, CYTH1, CYTIP, DAB2, DCP2, DDX60, DDX60L, DEK, DENND4A, DENND5A, DENND6A, DEPP1, DGKH, DHCR7, DHX40, DHX58,
DISC1, DNAJC7, DOCK4, DPYD, DRAM1, DRAM2, DSE, DTNBP1, DTWD1, DTX3L, DUSP11, DUSP22, ECD, EIF2AK2, ELF1, ELF2, ELK4, EMC2, ENTPD4, EPS15, EPSTI1, ERG28, ERICH1, ERO1B, ERP44,
ETS2, ETV6, ETV7, EXOC1, EXOSC10, FAM110B, FAM120AOS, FAM20A, FAS, FBXO7, FBXW7, FCHO2, FCHSD2, FGF7, FGFR1OP2, FHIP2A, FLI1, FNTA, FOXP1, FYB1, GAB2, GABARAPL2, GBP1, GBP2, GBP3,
GBP4, GBP5, GDAP2, GIMAP2, GIMAP5, GLIS3, GNA13, GNA14, GNB4, GON4L, GORAB, GPBP1, GPR137B, GRAMD1A, GSDMD, GSTO1, GYPC, HAUS4, HECA, HERC5, HEXA, HEXB, HLA-A, HLA-B, HLA-C,
HLA-DMA, HLA-DMB, HLA-DPB1, HLA-E, HLA-F, HPS4, HSCB, HSD17B10, HSD17B11, ICAM2, IFI16, IFI35, IFI44, IFI44L, IFIH1, IFIT2, IFIT3, IFIT5, IFITM1, IFNAR1, IFNAR2, IFNGR1, IFNGR2, IFT25, IL10RB,
IL15, IL15RA, IL18RAP, INPP5D, INSIG2, IPMK, IRF2, IRF7, ISG15, ISG20, ITGA4, ITM2B, ITPRID2, JMJD1C, KBTBD2, KCTD3, KCTD9, KDELR1, KIAA1586, KIF3C, KLF7, KLHL5, KLRB1, L3MBTL3, LACTB,
LCP2, LGALS3, LGALS8, LIMA1, LIMS1, LITAF, LPAR6, LPCAT1, LPCAT2, LRCH1, LRCH2, LRCH3, LSM11, LSM8, LTA4H, LY96, LYN, MALT1, MAN2A1, MANBA, MAP2K5, MAP3K7CL, MAP3K8, MAP4K4, MARCHF5,
MARF1, MBD2, MBD4, MCTP1, MCUB, MEF2C, METTL9, MIER1, MLKL, MR1, MSL3, MTMR2, MX1, MX2, MXD1, MYO1B, MYO1E, MYOF, N4BP2L1, NABP1, NACC1, NAP1L1, NCK1, NCOA7, NDUFV2,
NLRC5, NMD3, NMI, NOD1, NPAT, NPC2, NRP1, NSDHL, NSMCE2, NSRP1, NT5C3A, NTAN1, NUB1, NUMB, OAS1, OAS2, OAS3, ODF2L, OGFR, OPTN, P2RX4, P4HA1, PAG1, PAN3, PARP12,
PARP14, PARP8, PARP9, PCBP2, PCGF5, PCNX1, PCYT2, PDE1A, PDE8A, PEAK1, PEX2, PGM2L1, PHF11, PHF21A, PHF3, PHTF2, PICALM, PIK3CD, PIK3IP1, PIP4K2A, PKP4, PLA2G4C, PLAAT4, PLEKHA4, PLEKHA5,
PLEKHH2, PLS3, PLSCR1, PLSCR4, PML, PMPCB, PNRC1, PNRC2, POC1B, PPIL4, PPM1M, PPP3CA, PRELID2, PRKD2, PRKD3, PRRC2C, PSMB8, PSMB9, PSME1, PSMG2, PSTPIP2, PTBP3, PTK2, PTPN12, PTPN2,
PTPRA, PTPRC, PTPRK, PTTG1IP, PXK, QTMAN, R3HCC1L, RAB13, RAB8B, RALBP1, RAP1A, RAP1B, RAPGEF5, RARS2, RASA2, RASGEF1B, RBM22, RBMS1, RBPJ, RCN1, RELL1, RESF1, RFX3, RIGI, RIN2,
RIPK2, RLF, RNASEH2B, RNF114, RNF138, RNF213, RPL17, RPL36A, RPS27L, RPS6KA3, RSRC2, RUNX2, S100PBP, SAMD9, SAMD9L, SAV1, SBF2, SCAF11, SCAMP1, SCPEP1, SDCCAG8, SEC22B, SEC24B, SESTD1, SF3B1,
SFMBT2, SFT2D1, SGTB, SHFL, SIAH1, SIPA1L2, SLC12A6, SLC15A3, SLC22A15, SLC2A3, SLC35D2, SLC38A6, SLC43A3, SLC44A1, SLC4A7, SMAD2, SMAD3, SMCHD1, SMNDC1, SMURF2, SNAP23, SNRK, SNRPA1, SNX5, SNX9,
SP110, SP140L, SPATA13, SPATS2, SPRED1, SRGAP2C, SRI, ST6GAL1, STAG2, STAT1, STAT2, STAT4, STAT5B, STEAP2, STING1, STK3, STK38, STK4, STOM, STON1, STX4, STX6, STX7, SWAP70, SYF2,
SYTL2, TAF1D, TANK, TAP1, TAP2, TBC1D15, TBC1D22A, TBC1D23, TBK1, TBL1XR1, TCAF2, TCF4, TCIRG1, TDRD7, TERF2IP, THSD7A, THUMPD2, TLR2, TMBIM4, TMEM126B, TMEM131L, TMEM135, TMEM140, TMEM200A, TMEM242,
TMEM243, TMEM71, TMEM87B, TMOD3, TMSB4X, TNFAIP3, TNFRSF10A, TNFRSF10B, TNFSF10, TNFSF13B, TNIP1, TP53INP1, TPK1, TPP1, TRAF6, TRIM21, TRIM22, TRIM38, TRIM5, TRIM56, TRNAU1AP, TSG101, TSHZ2, TST, TUBB4B,
UBE2B, UBE2D3, UBE2E1, UBE2L6, UBE2V1, UGCG, UHRF2, UIMC1, USP12, USP15, USP4, VAT1, VCAM1, VEGFC, VGLL4, VIM, VPS13C, VRK2, VWA5A, WAC, WASHC4, WDFY1, WDR48, WDR54, WDR70,
WIPF1, WIPI2, WTAP, WWP1, WWTR1, XRN1, YPEL2, YPEL3, YPEL4, YPEL5, ZC3H7A, ZCCHC7, ZDHHC6, ZEB2, ZFP36L2, ZNF227, ZNF267, ZNF277, ZNF385D, ZNF394, ZNF484, ZNF706, ZNFX1

Transcription factor: SP100 (SP100 nuclear body protein)
